# PRR12 (proline rich 12)

Organism: Homo sapiens
Source: ChEA3 tissue library, prostate
Content: genes co-expressed with the factor in samples of this tissue

Co-expressed genes (300):
TNRC18, KMT2B, SETD1B, ZC3H4, NCOR2, BICRA, RP11-958N24.1, FBRSL1, FOXP4, PKD1P1, PKD1, RAI1, CABIN1, BAHCC1, PIP5K1C, SRCAP, HCFC1, PRRC2A, MTCL2, CAMSAP3, ARHGAP33, PLXNB2, TUBGCP6, PTPRS, GIGYF1,
ATN1, PRRC2B, SIPA1L3, PIEZO1, FBRS, NISCH, TSC2, MLLT6, MAU2, PKD1P6, RTEL1-TNFRSF6B, ZNF865, SEC16A, ULK1, DOT1L, ZNF316, MAML1, SYNGAP1, KMT2D, PHRF1, EPN1, RP11-274B21.3, SNRNP70, MZF1, LENG8,
DIDO1, TBC1D17, NFIC, LRCH4, MGRN1, GAK, CIC, SIN3B, FOXK1, SCAF1, DOCK6, ZNF444, TTYH3, MAPK8IP3, CASKIN2, CRTC1, LTBP4, SGSH, WDR90, DMWD, KDM4B, PTPN23, SH2B1, EP400, BRD4,
RNF44, EVC, DTX2P1, CSNK1D, MAST3, RP11-5A19.5, MYO15B, RPTOR, AJM1, CNOT12, PACS2, PPP6R2, CICP14, ZC3H7B, CUL9, AKT2, PLXNB1, SYMPK, CEP170B, PNPLA7, TRRAP, MED25, MBD6, PLXNB3, EHMT1,
ZMIZ1, SGSM2, DMPK, MEGF8, GTF3C1, NPDC1, CAPN15, ZMIZ2, CAMTA2, SPHK2, TMEM94, RP11-1212A22.1, RP11-274B21.4, DVL3, FYCO1, EXD3, LRP1, PLXNA3, WNK2, BRF1, RP11-192H23.4, WDR81, MYO9B, ZBTB47, IDUA,
SIX5, SHANK3, HSF4, UPF1, SBF1, SLC38A10, TAF1C, SAMD4B, LRP5, IGSF9B, TBC1D16, FBXL8, RAB11FIP3, TSC22D4, AL589743.1, DLGAP4, TLE3, PIGQ, FHIP2B, SYVN1, PTOV1, SLC26A1, ADCY6, USP20, SPPL2B,
GRK2, TSNARE1, ZNF142, TOM1L2, SUN2, SLC25A42, PPP1R12C, ARHGEF17, INPPL1, CRAMP1, TNK2, CNOT3, OSBPL5, SETD1A, PPP1R37, SRRM2, AP5Z1, AMDHD1, TNS2, BBS5, TSPOAP1, NBEAL2, CCDC88C, PICK1, ZNF469,
MECP2, D2HGDH, TECPR1, NUMA1, SLC38A9, DNM2, PRR36, CHERP, ZFP41, ERBB2, PI4KA, CYTH2, TBC1D9B, TMEM184A, COL18A1, INTS1, RFX1, RABEP2, FBXO46, DNAH1, TEPSIN, PLCG1, PNKP, CYBC1, CUX1,
ZZEF1, KATNIP, FAAP100, ZNF335, ZNF512B, IQSEC1, PHF2, BRPF3, SHROOM2, BRD1, FZR1, UNK, SLC12A9, NCKAP5L, TET3, MYO18A, RAB40C, MTA1, WIZ, ZNF592, EME2, LMF1, TRAPPC9, ZBTB4, GTF2IP13,
HDAC7, RP11-822E23.6, MARK2, REXO1, FLYWCH1, SPTBN4, DHX34, NOTCH3, MAN2C1, ANAPC2, PSD4, GSE1, LAMA5, KMT5C, CC2D1A, ANKS1A, MLXIP, TRPM4, PPIL2, RREB1, MVB12B, SLC16A8, PER1, SMARCC2, KANK2,
CHD3, KDM5C, RANBP3, JUND, ENGASE, MCM3AP, ASPSCR1, FAM193B, HMG20B, ABR, PLIN4, PROB1, NHERF2, BCORL1, LTBP3, SUGP2, WHRN, GPSM1, HDAC10, SPEG, MADD, CCDC57, IRF2BP1, TOB2, HERC2,
SNED1, CBX7, RABL6, MAP2K7, UNKL, ABL1, JPH2, TYK2, PCNX3, GGA1, SPTBN2, SLC12A7, TAOK2, CYP2D6, UBALD1, ANO7, FLNA, EXOC7, TNS1, ANO8, PLEKHM1P1, GLI4, ARAP1, LMTK3, CACNA1H
